Organism: Homo sapiens
Source: Enrichr library TISSUES Curated 2025
Set type: genes or proteins expressed in a tissue or cell type
Resource: https://tissues.jensenlab.org/Search

Genes (856):
AAAS, AADACL2, AASDHPPT, ABL1, ABR, ACAA2, ACACA, ACACB, ACAD8, ACADM, ACAN, ACD, ACO2, ACSF2, ACTG1, ACTL6B, ACTR1A, ACTR1B, ACTR3, ADAM17, ADAMTS4, ADAP1, ADGRE5, ADI1, ADIPOQ,
ADIPOR1, ADIRF, ADSS1, AEBP1, AHCYL1, AHSG, AKR1B1, AKR1C1, AKR7A2, AKT1S1, ALDH1L2, ALDH2, ALDH4A1, ALKBH4, AMPD3, ANGPTL4, ANO6, ANP32A, ANP32E, ANTXR2, ANXA5, ANXA6, ANXA7, AOAH, AOC3,
AP3M1, APMAP, APOA1, APOBEC3G, APP, AQP7, AREG, ARHGAP18, ARHGDIA, ARHGEF6, ARID4B, ARL3, ARL5B, ARL6IP5, ARMCX6, ARPC2, ARRDC2, ARTN, ASAH1, ASB14, ASB7, ASPN, ATAD1, ATF4, ATIC,
ATM, ATP2B1, ATP5F1A, ATP5F1B, ATP5MJ, ATP6V1E1, ATP7A, AVPI1, AXL, BANK1, BEST1, BGN, BHLHE40, BHMT2, BIN1, BLVRB, BMP2K, BMP5, BMP6, BMPR2, BORCS6, BTN3A1, BZW1, C1QBP, CACNA1B,
CACNA1C, CADM1, CALB2, CALCR, CALD1, CALM1, CALM2, CALM3, CALR, CAMK2N1, CANT1, CANX, CAP1, CAPZA2, CAPZB, CARD9, CAV1, CBX1, CBX3, CC2D1A, CCKBR, CCL13, CCL28, CCN2, CCN4,
CCND3, CCNG1, CCNL2, CCR3, CCT2, CCT3, CCT5, CCT6A, CCT7, CD109, CD28, CD36, CD44, CD68, CD74, CDC42, CDC42EP5, CDK5RAP3, CDK7, CELF2, CENPL, CEP295, CERT1, CFLAR, CHD9,
CHI3L1, CHI3L2, CHMP1A, CHMP6, CHN1, CIDEC, CILP, CISD2, CKB, CLCN7, CLEC3A, CMBL, CNBP, CNEP1R1, CNNM3, CNRIP1, COL11A2, COL16A1, COL1A1, COL22A1, COL24A1, COL27A1, COL2A1, COL3A1, COL5A2,
COL6A1, COL6A2, COL6A3, COL9A2, COL9A3, COLEC11, COMP, COQ5, COTL1, CPA4, CPAMD8, CR2, CRCP, CREBRF, CRELD1, CRLF3, CRMP1, CRTAC1, CRY1, CRYM, CS, CSF2RA, CST3, CST9, CTSK,
CTSS, CUEDC2, CUL4B, CUL9, CXCL12, CXCL16, CYBRD1, CZIB, DARS1, DBN1, DCAF8, DDAH1, DDAH2, DDOST, DDX49, DENND10, DEPP1, DERA, DGAT2, DGLUCY, DIP2B, DLX5, DMGDH, DNAJB12, DOCK11,
DPP7, DPYSL2, DPYSL3, DPYSL5, DSTN, DTNB, DUT, DYNC1I2, ECH1, ECHDC3, ECHS1, ECM1, EED, EEF1B2, EEF1D, EEF2, EFEMP1, EFEMP2, EGFL7, EHBP1, EHD2, EHHADH, EI24, EIF2S1, EIF3C,
EIF3I, EIF3L, EIF3M, EIF4A3, EIF4B, EIF5AL1, ELOVL1, ENO1, ENO2, ENPP1, ENTPD1, EPYC, ERAP1, ERCC2, ERCC4, ERLIN1, ERLN, ERP29, ESD, EVA1B, F5, FAAP20, FABP7, FAIM2, FAM3C,
FARP1, FBF1, FBLN2, FBN1, FBXO44, FCER1A, FCGR3B, FCRLB, FEM1C, FERMT2, FGFRL1, FGGY, FKBP11, FKBP7, FLNC, FN1, FNTA, FPGS, FSCN1, FSHR, FSTL1, FUBP1, G3BP1, GABRB3, GAK,
GALC, GALNT14, GALNT18, GALNT5, GALT, GANAB, GAPDH, GATD3, GDF10, GDF5, GDI1, GLMN, GLTP, GLYAT, GNAI1, GNAS, GOLGA8B, GOLT1B, GPC1, GPD2, GPHRA, GPR132, GPT2, GRB2, GREM1,
GRID1, GRN, GSC, GSTM2, GSTP1, GTF2H5, GUSB, H2BC14, H3-3B, HADHB, HAPLN1, HAUS7, HBG1, HBG2, HDAC3, HDHD2, HERPUD1, HEXA, HINFP, HMGA2, HMGCS1, HMGN5, HNRNPA1, HNRNPA2B1, HNRNPA3,
HNRNPC, HNRNPH1, HNRNPH3, HNRNPK, HNRNPL, HOMER1, HOXC6, HOXC9, HPSE, HR, HSP90AA1, HSPA1A, HSPA1B, HSPA4, HSPA5, HSPA8, HSPA9, HSPD1, HTATIP2, HTRA1, HYAL2, HYCC2, ICA1, ICE2, ID4,
IDH1, IDH3A, IDH3B, IDO1, IFI44L, IFIT1, IFNGR2, IGFBP6, IKZF5, IL15RA, IL20RA, IL24, IL34, IL6, IL6ST, IMMT, INA, INSR, IST1, ITGA10, ITGA11, ITGA3, ITGA7, ITGB2, ITLN1,
ITPA, KAT5, KCNT2, KDELR1, KDELR3, KDM2B, KDM5C, KIF16B, KIF18A, KLC3, KRR1, KYNU, LAG3, LAMP2, LDLR, LGALS1, LGALS12, LGALS3BP, LILRB5, LMNB1, LOC102724023, LOC112694756, LOXL1, LOXL2, LRP12,
LRP5, LRPAP1, LRRC2, LRRC8A, LTBP1, LUM, LURAP1L, LY6K, MALL, MAP1B, MAP3K8, MAP7D1, MAP7D3, MARCO, MATN3, MAVS, MBD1, MBTD1, MBTPS2, MCFD2, MCUR1, MECOM, MEDAG, MEI1, MEPE,
MESD, METTL17, MFAP3, MGLL, MIB2, MICA, MICOS10-NBL1, MINDY4, MLLT3, MMP1, MMP13, MMP3, MON1A, MOV10L1, MOXD1, MPST, MRAP, MRPL17, MRPL20, MRPL24, MRPL45, MRPL58, MSX2, MTERF2, MTFMT,
MTR, NAA15, NACA, NADK, NAGK, NALCN, NANOS2, NAT8, NCF1, NCK1, NDFIP1, NDFIP2, NDST1, NDUFAB1, NDUFAF4, NDUFS1, NDUFS3, NEDD4, NEK9, NEU4, NFATC3, NFYC, NID2, NLRX1, NME1,
NMNAT1, NR2C2AP, NR3C1, NR4A2, NSMCE4A, NUDT1, OAZ1, OLFML3, OLR1, OMD, OXCT1, P4HB, PA2G4, PAAF1, PAFAH1B2, PAN3, PANK3, PANX1, PAPLN, PAPPA, PAPSS2, PARK7, PARP1, PARP2, PARVA,
PATL1, PCBP1, PCBP2, PCCB, PCDHB16, PCMT1, PCOLCE2, PDE3B, PDHX, PDIA3, PDXP, PEBP1, PELI3, PEX26, PEX6, PFDN5, PGAM4, PGK1, PGLS, PGR, PHB1, PHC3, PHEX, PHOSPHO2, PID1,
PIEZO2, PIGC, PIK3AP1, PITPNA, PKM, PKN1, PLEKHA7, PLEKHG5, PLEKHH2, PLEKHM2, PLIN1, PLOD2, PLPPR2, PLTP, PNOC, PNPLA8, POLR1F, POTEF, PPA1, PPA2, PPARG, PPIA, PPP1CA, PPP1R18, PPP1R1B,
PPP1R8, PPP2CA, PPP2CB, PPP2R1A, PPP2R2A, PPWD1, PRDM8, PRDX1, PRDX2, PRDX3, PRDX4, PRDX5, PREPL, PRIMPOL, PRKCSH, PRPS1L1, PRRX2, PRSS36, PRSS58, PSMA1, PSMA2, PSMA7, PSMB2, PSMB3, PSMB6,
PSMC2, PSMC3, PSMD14, PSME1, PTGS1, PTGS2, PTK7, PTP4A1, PTP4A3, PTPN13, PTPRC, PUM3, PXMP2, PYCARD, QTMAN, RAB1B, RAB3IL1, RACK1, RAD17, RAD52, RAN, RBBP6, RBM26, RBMS3, RCAN2,
RDH11, RECK, RELA, RET, RGS12, RHBDF2, RHOA, RIPK2, RMC1, RNASEH2C, RNF103-CHMP3, RNF114, RNF166, RNF25, RNPC3, ROBO4, RPL15, RPL34, RPL7, RPS13, RPS18, RPS20, RPS5, RPS6KA4, RPSA,
RRAGB, RRAS, RRAS2, RSAD1, RSU1, RTN4, RUNX2, RUVBL1, S100A4, S100A6, SACK1G, SCAMP5, SCARA5, SCD, SDC1, SDC2, SDC4, SDF4, SDHA, SDHB, SEC14L3, SELENBP1, SEPTIN11, SEPTIN2, SEPTIN5,
SERPINA1, SERPINH1, SETD2, SF1, SGPP2, SH2D4A, SH3BP4, SH3GLB2, SHC1, SHOX2, SIN3B, SLAMF7, SLC12A9, SLC29A3, SLC2A1, SLC2A3, SLC2A9, SLC35A2, SLC35B2, SLC35D4, SLC37A2, SLC3A2, SLC66A1, SLC66A3, SMARCD3,
SMC1A, SMG8, SMPD1, SMPDL3A, SMUG1, SNAPIN, SNRPB, SNRPG, SNX17, SOAT1, SOAT2, SOS1, SPECC1L, SPG21, SPPL2A, SRFBP1, SS18L1, STAT5A, STIP1, STK4, STMN1, STX1A, SUMO2, SYNCRIP, SYNE3,
SYVN1, TAF3, TAGLN, TAGLN3, TARDBP, TBC1D10A, TBC1D22B, TBC1D3I, TBP, TCAIM, TCF7L2, TCP1, TCTN2, TENT5A, TET2, TF, TFPI2, THAP1, THBS2, THBS4, TIMD4, TIMM22, TIMM50, TINF2, TIPRL,
TM4SF19, TM6SF1, TMED4, TMEM184B, TMEM185B, TMEM204, TMEM254, TMEM41A, TMOD2, TMOD3, TNFAIP6, TNNC1, TOMM20, TOMM40, TPGS1, TPI1, TPM1, TPM2, TPM3, TPM4, TPRA1, TREM1, TRIB2, TRIM26, TRIM62,
TRIO, TRIP11, TRMT5, TSC22D3, TTC19, TTC39B, TTR, TUBA1A, TUBA1B, TUBA1C, TUBB, TUBB2A, TUBB2B, TUBB3, TUFM, TWF1, TXN2, TXNL1, TXNRD1, UBA1, UBE2D2, UBE2D3, UBE2N, UBE2V1, UBE2Z,
UBL7, UBXN11, UBXN2A, UCHL1, UCP1, UCP2, UNC13D, UQCR11, UQCRB, UQCRC1, UQCRC2, USB1, USP38, VCAN, VDAC1, VDAC2, VIM, VIPR2, VIT, VNN2, VOPP1, VPS37A, VPS72, VTA1, VTI1B,
WDR1, WDR81, XPA, XPNPEP1, XRCC5, XRCC6, YARS1, YIPF1, YIPF5, YJU2B, YWHAE, YWHAG, YWHAZ, ZBTB7B, ZDHHC13, ZDHHC17, ZFP37, ZFYVE1, ZFYVE19, ZNF185, ZNF225, ZNF385B, ZNF414, ZNF449, ZNF511,
ZNF75D, ZNF770, ZNF773, ZNF883, ZSCAN30, ZZZ3

Set: CONNECTIVE TISSUE
